# ZNF436 (zinc finger protein 436)

Organism: Homo sapiens
Source: ChEA3 tissue library, prostate
Content: genes co-expressed with the factor in samples of this tissue

Co-expressed genes (300):
OSBPL9, DCDC2B, AMY2B, FPGT-TNNI3K, DNAI4, AKR7L, LURAP1, RP11-486B10.4, ZSWIM5, FBXO42, SLC30A2, PLA2G5, SLFNL1, MKNK1, SLC45A1, IFNLR1, MOB3C, RSRP1, TEX38, TMCO4, WNT4, PLPPR4, MACO1, RP11-490K7.4, COL24A1,
MASP2, LDLRAP1, SYT6, FAM167B, CFAP57, RP5-1052I5.2, CIMAP3, AKR7A3, SPATA1, GIPC2, CASP9, NPPA, BMP8A, RPS15AP10, CFAP276, SPAG17, SLC5A9, RP11-767N6.2, CNKSR1, TMEM61, FAM110D, GJA4, AGMAT, AZIN2, SYPL2,
RP4-635E18.9, TNNI3K, OTUD3, FAAHP1, SLC25A34, ZBTB40, PAFAH2, HNRNPA1P68, ZFP69, DHDDS, FTH1P1, KAZN, CCDC17, DNAJC16, TEKT2, ARMH1, HP1BP3, CSMD2, TSSK3, CHD5, PPIEL, MTMR9LP, RHBDL2, PERM1, PPM1J,
FOXO6, SYDE2, C1QTNF12, DISP3, RP11-58A11.2, HES5, RP4-740C4.5, STPG1, GJA9, CALML6, RAB42, TLCD4-RWDD3, RP11-201O14.2, KIF17, RSPO1, UBE2FP3, TESK2, TAL1, MDS2, NCMAP, USP48, CLCNKA, ZBTB48, TIE1, EVA1B,
ZRANB2, RP5-1056L3.3, FAM229A, CORT, AMIGO1, ANO7L1, RP4-591B8.2, PRDM16, RAVER2, GABRD, ELOCP19, EXTL1, GPX7, SLC35E2A, ADORA3, BMP8B, IL23R, TNFRSF14, EFCAB7, KANK4, TFAP2E, TAFA3, ZBP1, TMEM240, SMIM1,
DIRAS3, TRIM62, FCN3, RHCE, BCL2L15, CROCC, ST3GAL3, BEST4, CIROZ, ERMAP, SCNN1D, CD101, ANKRD65, MTFR1L, SGIP1, IL12RB2, RP4-631H13.6, CCDC163, CPLANE2, HCRTR1, CTRC, CACHD1, UBL4B, GPR61, RP11-132G19.3,
RP4-654C18.1, LEPROT, ZMYM6, SHISAL2A, GFI1, PHTF1, HEYL, RP11-345P4.6, CDC42, RP11-465B22.3, RP1-134O19.3, GPR3, SRSF11, KCNA3, RP11-275F13.3, ZYG11A, CD300LD, RHBG, FAM43B, ZNF362, AJAP1, MCOLN3, IARS2P1, MORN1, SLC16A4,
DNALI1, HSPE1P27, NBPF4, SLC66A1, RP1-224A6.8, SH3GLB1, NBPF3, RWDD3, TMIGD3, ARHGEF10L, IQCC, WFDC12, CD164L2, MCOLN2, GRIK3, CLCN6, S1PR1, S100PBP, RP11-184I16.3, AK5, ZMYND12, ST6GALNAC3, UBE2V2P4, NANOGP1, GPBP1L1,
SPATA6, DMBX1, HMGCL, SLC24A2, BSDC1, PALMD, PRSS40A, RP5-1115A15.2, FNDC5, LEPR, RBP7, RP5-864K19.6, GRK7, ECE1, FGGY, KYAT3, CCDC28B, KCNA2, DIPK1A, RPL6P2, GLIS1, ABCA4, MSH4, RNPC3, PGBP,
CROCCP2, RP11-201O14.1, C1orf159, ZBTB17, RP11-293K19.1, CZIB, RP11-330C7.3, AKNAD1, OXCT2, PDIK1L, CEPT1, ASAP3, CELA2B, OVGP1, ANKRD13C-DT, RP11-386I23.1, PITHD1, GTF2IRD2P1, SVBP, RPL21P135, RP4-730K3.3, MMP23B, DIO1, RP4-665N4.4, CPLX4,
PLEKHN1, HSD3B2, ATXN7L2, TMEM234, CFAP74, AC008914.1, RHD, RP11-475E11.9, ERICH3, SLC22A15, WASH4P, SNIP1, TAS1R3, CCDC24, NENFP1, FBXO44, FAAH, SEPTIN14, ALX3, DRAM2, DMAP1, RP11-426L16.10, WWOX, TAS1R1, ANGPTL7,
GPN2, RP11-430L17.1, RP5-1065J22.4, CELA2A, DNAI3, BEND5, SYTL1, RP11-570L14.1, ADGRL4, TMPRSS11B, NECAP2, DYNLT4, OLFML3, RP11-312B8.2, RP1-39G22.4, TM2D1, EIF2S2P5, SLC35D1, PGAM1P11, ZNF697, PODNL1, CALR4P, RPL7P8, DNAAF6, RPL23AP85
